microRNA set: PNKD
Species: Homo sapiens
Database: miEAA, NPInter mature

microRNAs (25):
hsa-miR-30a-3p hsa-miR-30d-3p hsa-miR-541-3p hsa-miR-3154 hsa-miR-3179 hsa-miR-27b-3p hsa-miR-1207-3p hsa-miR-1193 hsa-miR-146b-3p hsa-miR-4252 hsa-miR-27a-3p hsa-miR-4302 hsa-miR-3175 hsa-miR-574-3p hsa-miR-486-3p hsa-miR-1304-5p hsa-miR-30b-3p hsa-miR-3151-5p hsa-miR-3161 hsa-miR-455-3p hsa-miR-759 hsa-miR-30c-1-3p hsa-miR-938 hsa-miR-30e-3p hsa-miR-3140-3p
